Organism: Caenorhabditis elegans
Source: Gene Ontology annotations
Aspect: molecular function
Evidence codes: IBA biological aspect of ancestor; IEA electronic annotation

Genes annotated directly (2):
- dro-1 (Protein Dr1): enables, IEA
- tlf-1 (TATA box-binding protein-like 1): enables, IBA

Further genes annotated to more specific terms (29):
- taf-1
- taf-4
- ttb-1
- taf-6.2 (TAF6 C-terminal HEAT repeat domain-containing protein)
- taf-7.2 (TAFII55 protein conserved region domain-containing protein)
- gtf-2H3
- taf-2
- tftc-1 (GTF3C1 extended winged-helix domain-containing protein)
- gtf-2A2
- tftc-3 (TPR_REGION domain-containing protein)
- taf-11.1
- taf-5
- T24G10.2 (DM2 domain-containing protein)
- gtf-2H2C
- taf-11.3
- taf-6.1
- brf-1 (B-related factor 1)
- B0336.13
- drap-1
- tbp-1 (TATA-box-binding protein)
- taf-10
- tif-1A
- taf-9
- gtf-2E2
- gtf-2F1
- tftc-5
- gtf-2H4
- taf-7.1 (TAFII55 protein conserved region domain-containing protein)
- taf-11.2

GO term: general transcription initiation factor activity
A molecular function required for core promoter activity that mediates the assembly of the RNA polymerase holoenzyme at promoter DNA to form the pre-initiation complex (PIC). General transcription factors (GTFs) bind to and open promoter DNA, initiate RNA synthesis and stimulate the escape of the polymerase from the promoter. Not all subunits of the general transcription factor are necessarily present at all promoters to initiate transcription. GTFs act at each promoter, although the exact subunit composition at individual promoters may vary.
Identifier: GO:0140223
Synonyms: basal transcription factor activity; general transcription factor activity; GTF activity
Parent terms: is a molecular_function
Child terms with annotated genes: RNA polymerase III general transcription initiation factor activity (5); RNA polymerase I general transcription initiation factor activity (2); RNA polymerase II general transcription initiation factor activity (24)
